# Hepatocyte, Liver, Extrahepatic cholangiocarcinoma

Organism: Homo sapiens
Source: CellMarker 2.0
Tissue: Liver
Condition: Extrahepatic cholangiocarcinoma

Marker genes (6):
- KRT18 (keratin 18): experiment (PMID 32173382)
- CYP3A4 (cytochrome P450 family 3 subfamily A member 4): experiment (PMID 32173382)
- ALB (albumin): experiment (PMID 32173382)
- TF (transferrin): experiment (PMID 32173382)
- TAT (tyrosine aminotransferase): experiment (PMID 32173382)
- ICAM1 (intercellular adhesion molecule 1): experiment (PMID 32173382)

Cell Ontology: CL:0000182
Papers: Molecular classification and therapeutic targets in extrahepatic cholangiocarcinoma. Journal of hepatology 2020 (PMID 32173382)
